Organism: Homo sapiens
Source: miEAA, GO Annotations indirect mature

microRNAs (2):
hsa-miR-335-5p, hsa-miR-26b-5p

microRNA set: activating MHC class Ib receptor activity (GO:0062081)
